Organism: Rattus norvegicus
Source: Gene Ontology annotations
Aspect: biological process
Evidence codes: IEA electronic annotation; ISO sequence orthology

Genes annotated directly (2):
- Slitrk5 (SLIT and NTRK-like family, member 5): involved in, ISO
- Syt4 (synaptotagmin 4): involved in, IEA; ISO

GO term: regulation of trans-synaptic signaling by BDNF, modulating synaptic transmission
Any process that modulates the frequency, rate or extent of trans-synaptic signaling by BDNF, modulating synaptic transmission.
Identifier: GO:0150035
Parent terms: is a modulation of chemical synaptic transmission
Regulates: regulates trans-synaptic signaling by BDNF, modulating synaptic transmission
